dehydrodolichyl diphosphate synthase complex
Drosophila melanogaster, Gene Ontology annotations

A protein complex which is capable of dehydrodolichyl diphosphate synthase activity.

Identifier: GO:1904423
Parent terms: is a polyprenyl diphosphate synthase complex
Aspect: cellular component
Evidence codes: IBA biological aspect of ancestor; IEA electronic annotation; ISS sequence or structural similarity

Genes annotated directly (2):
- Dhdds (Dehydrodolichyl diphosphate synthase subunit): part of, ISS; IBA
- Tango14 (Transport and Golgi organization 14): part of, IEA; ISS; IBA
